# intermediate stratum of p3B

Organism: Mus musculus
Source: Enrichr library Allen Brain Atlas
Set type: genes expressed above or below the brain average in a brain structure
Resource: http://www.brain-map.org/

Up-regulated or higher (301):
Abca1, Abhd12b, Abra, Adamts19, Adamts2, Adcyap1, Adgrf5, Adgrv1, Aldh1a1, Aldh1l1, Aldoc, Amn, Amotl1, Ankrd1, Ankrd2, Ankrd24, Apba1, Arhgap24, Arhgap29, Arhgap6, Arl2, Atad5, Ate1, Baiap3, Batf3,
Bmper, Bpifb3, Bud23, C11ORF52, C14ORF39, C1ORF146, C1ORF158, C1ORF174, C6ORF15, C9ORF152, C9ORF171, Cabyr, Capza1, Carmil3, Casq1, Cbln4, Ccdc158, Ccdc7a, Ccdc82, Cd83, Cd99l2, Cdc42ep2, Cdh23, Cdhr2, Cdk18,
Cfap251, Cftr, Chaf1a, Chordc1, Chrm5, Chrna4, Chrnb3, Clcf1, Clptm1l, Clu, Cntnap4, Col11a1, Col11a2, Crebl2, Crebzf, Csrp1, Cst8, Ctnna1, Ctps1, Ctxn2, CYP2F1, Dcn, Ddah1, Ddc, Ddx39b,
Dennd1b, Dhrs13, Dlk1, Dnaaf19, Dnhd1, Dnpep, Drd2, DYNLT1, Efcab5, Ehf, Eml2, En1, Entrep1, Epm2aip1, Ergic2, F2r, Fabp5, Fah, Fam161a, Fam184a, Fgf21, Fgf3, Fhdc1, Foxa1, Fpr2,
Frmpd2, Gabrq, Gast, Gch1, Gfra4, Ghsr, Gjc1, Gk, Gpld1, Gps1, Gpx3, Gucy2c, Has2, Hcrt, Hdac11, Hgsnat, Hsf5, Hycc1, Hydin, Icam4, Igsf10, Il1b, Il9r, Iqcj, Iqck,
Irf6, Iscu, Isl2, Itgae, Jag1, Kcnd3, Kcnh6, Kcns3, KIAA0355, KIAA1804, Klhl1, Klhl25, Krt14, Krt16, Krt31, Lamp2, Lca5l, Lcn8, Ldoc1, Lef1, Lipa, Lix1, Lrch1, Lrrc24, Lrrc36,
Lrrc3b, Lrrtm4, Lrtm2, Lss, Ly6d, Ly96, Lyzl4, Maged2, Magohb, Map4k2, Mapk9, Ebf3, Mboat1, Mme, Mobp, Mpv17l2, Mtif2, Myl6b, Mynn, Nags, Ncapg, Nenf, Nova1, Nox4, Npas1,
Nrap, Nrsn1, Ntn1, Ntsr1, Nup155, Nupr1, Olig1, Opalin, Or4k1, Or51b6, Or51i1, Or5a1, Or6a2, OR7A17, Orc3, P2rx1, Paip2b, Pax6, Pbx3, Pcdhb3, Peg3, Pglyrp1, Pigl, Pitx2, Pla2r1,
Plb1, Plec, Plekhg1, Pmch, Pms1, Pole3, Polr2m, Ppm1n, Ppp3r2, Prmt2, Ptgds, Pth1r, Pthlh, Ptpn7, Pyy, Qrich2, Rab24, Rab37, Rabgap1l, Ramp3, Rbm4, Rcan2, Rdh14, Ret, Retreg1,
Rgr, Rgs17, Rhcg, Rilp, Rimklb, Riok2, Rnase12, Rnase9, Rpl35a, Rps21, Rps8, Rrs1, Scg2, Sdc2, Sebox, Sema3f, Sema4d, Sema4g, Serpine2, Sftpd, Sfxn1, Sh3d19, Shd, Slc10a1, Slc10a4,
Slc18a2, Slc28a1, Slc45a1, Slc6a11, Slc6a16, Slc6a3, SLCO1B3, Slitrk6, Socs6, Spag16, Spats2l, Spns3, St6galnac1, Surf6, Syt9, Tacr3, Tcf7l2, Tecta, Tektl1, Tfap2e, Tfcp2l1, Th, Tiprl, Tlr9, Tmbim6,
Tmprss11e, Tmprss3, Tnnt1, Tonsl, TP63, Tpd52l1, Tspan2, Tubgcp3, Twist2, Ube3d, Ugt1a1, UGT1A4, Upk3a, Use1, Vamp2, Vangl1, Vash2, Vav3, Wdr6, Wdr86, Wee2, Wfdc5, Wnt3a, Ydjc, Zfhx3,
Zyg11a

Down-regulated or lower (300):
Abcg2, Abcg8, Actn4, Acvr2a, Adgrd1, Adora1, Adora2b, Aif1, Aloxe3, Anxa2, Aoc3, Aox1, Ap1ar, Apcs, Apol8, Arhgap17, Arhgap9, Arl11, Arl5b, Ascc3, Atl2, Atp10b, Atp5mc1, Awat1, B3gnt2,
B3gnt8, Bace2, Bcl2a1a, Blzf1, Boc, Brcc3, C11ORF91, C15ORF43, C16ORF46, C16ORF95, C17ORF67, C1ORF115, C20ORF173, C2ORF57, C2ORF81, C3ORF30, C4ORF17, C9ORF114, C9ORF9, Ca1, Ca5b, Casp8, Ccdc18, Ccdc39, Ccdc57,
Cd53, Cdc73, Celsr1, Cenph, Cfi, Cflar, Chst14, Chst15, Cic, Cln8, CMTM2, Cndp1, Cnot8, Cntf, Col27a1, Col5a1, Col5a3, Cpt1a, Cript, Crybg3, Crygs, Ctbp2, Ctsz, Cyb5rl, Cyp26b1,
CYP4F2, Dact1, Dedd2, Dhtkd1, Dmp1, Dnase1l1, Dock5, Dpp3, Dpyd, Dtna, Dusp18, Ephx1, Fcho2, Folr2, Foxi3, Foxred2, Foxs1, Fsip1, Gabpa, Gabpb2, Gata4, Gcnt2, Gdf9, Gldn, Glis3,
Gml, Gmppb, Greb1l, Grxcr1, Grxcr2, Gucy2d, Hebp2, Hfm1, HIST2H3A, Hkdc1, Hltf, Htr5a, Htra3, Hunk, Ibsp, Ift46, Il1rapl2, Il21r, Iqcg, Itprip, Jmjd1c, Kcng1, Kdm5c, Kel, KIAA0101,
Kif21b, Kif9, Klf11, Klk7, Klrb1, Kng1, Krt20, Krt75, Laptm4b, Layn, Leo1, Lgr4, Lhfpl1, Lhx4, Lims1, Lmnb2, Lmx1a, Lrrc43, Lrrk1, Ltbp2, Ly6g5c, Mageb5, Mapk4, Mc2r, Mchr1,
Mcm6, Mcoln3, Mctp1, Mettl4, Mfsd1, Mfsd8, Mid1, Mpp7, Mrgprg, Mrps18c, Msn, Mucl3, Mxd1, Myh9, Nagk, Napa, Nek7, Nfam1, Nipa2, Notum, Npepl1, Nras, Nrtn, Ntn3, Nup153,
Or56a4, Pacrg, Pak6, Pard3b, Patl1, Pcdhgb6, Pcdhgb7, Pcsk5, Pde1c, Pdia2, Pear1, Pex26, Pfkfb4, Pgap3, Phf7, Pigc, Pla2g2f, Plpp5, Pnrc2, Polh, Polr2e, Pon2, Ppil6, Prelp, Prkd2,
Prlhr, Prss22, Prss38, Prss45, Psmd12, Pspn, Ptgr1, Ptk7, Pycr1, Pygm, Qtrt1, Rab8b, Reg3a, Rhpn1, Rigi, Rnf19b, Rnf38, Rnf7, Robo4, Rpgrip1l, Rpia, Rpl7l1, Rspo2, Rtn4ip1, Sall3,
Cd36, Sephs2, SERHL2, Sfrp1, Sh2d1a, Sh3pxd2a, SIGLEC8, Six5, Slc23a3, Slc2a10, Slc2a2, Slc35e4, Slc46a1, Slc5a7, Lat2, Slco1c1, Smarcad1, Smurf2, Socs3, Xdh, Stard13, Stk17b, Stk36, Stx19, Sun3,
Suox, Supt7l, Taar2, Taf5l, Tagln2, Tbl1x, Tbxa2r, Tesk1, Tfap2b, Tgm6, Thrb, Timm17b, Tiparp, Tm2d2, Tmem160, Tmem190, Tmem215, Tmem45b, Tmem74, Tnfsf8, Tnrc18, Trat1, Trim33, Trim36, Trmt6,
Trmt9b, Trpv2, Ttc24, Ttll4, Ttll6, Txlng, Uba1, Ugt3a1, Utp14a, Utrn, Vps36, Wfdc2, Wscd2, Xkr7, Zbtb16, Zbtb35, Zbtb6, Zbtb7c, Zdhhc19, Zfp277, Zfp516, Zfp608, Zfx, Zic2, ZNF282
